ZNF670 (zinc finger protein 670)
Homo sapiens, ChEA3 tissue library, hematopoietic

Content: genes co-expressed with the factor in samples of this tissue

Co-expressed genes (300):
RP11-294C11.8 H2AC10P HGFAC BCL6B RP11-22C8.1 ZNF569 FGD6 GS1-21A4.2 H4C3 RAP1BP2 NTAN1 ZBED6 PATE1 RP11-65N13.6 JMY GPR45 RPL39P36 RP11-551L14.8 MICAL3 DNMT3B CTB-187L3.1 CTNNAL1 FAM161A FBXL3 FAM193B
ZNRF2 STMN4 RP11-744K17.8 PRKCH PCIF1 RP11-24H1.1 TOP1P1 HNRNPA1P10 MSH2 AAMP RP11-546B8.5 MRPS16P2 SCLT1 RP11-467L13.5 STAU1 IFT46 PRKCI SLC25A38P1 RP11-599J14.2 MTCH2 RP4-738P11.3 AL590235.1 ACSS1 VRTN SDHA
AC079199.2 HSPA14 XKR8 GUCD1 DGKA SAMD8 GIMAP2 ARMC3 OGN PREP HMGN2P36 LYPLAL1 CASP7 FUZ PPIAL4E ZNF134 RPL6P2 SUMO2P6 HMGN2P19 R3HCC1L EAPP PPIAP23 KCTD4 SNORC PDE6D
CTC-280C13.1 RP11-80I15.1 NCAPG SUMO2P10 CLEC2D FBXO44 AC008074.1 STK24P1 CRACR2A SCML1 HIGD1AP9 SAXO6 HMGB1 PLAC1 COX16 LIPC PMPCB RP11-331F4.1 ADAMTS17 RPS18P9 SGCA PARP1P1 MARCKSL1P1 KIF19 RPL13AP2
FBXW11 NAA16 RP11-20I20.1 NPM1P4 MCM7 DPPA3 HMGN2P3 MEAF6 C8orf76 IGLL3P PIP5KL1 RP1-272E8.1 MCRIP1 SAP18 ACVR1C SUMO2P20 EDEM1 RP4-781L3.1 CH507-152C13.4 LRRC8A RRM2B ANLN MEIS3 MZT1 REPIN1
C1QTNF2 L3MBTL4 INHBC RP11-158D2.1 RDX TEX13D UBE2L4 HMGN2 SCAND1 WTAP KMT2B CEP170P1 HMGN2P7 RP3-334F4.2 HNRNPA1P45 NPIPA5 RPL21P122 MTCO1P3 HMGN2P17 RP11-274B21.12 SETSIP ASF1B AC013262.1 RP11-574M7.2 ATG12
RP11-342F17.2 PI4K2B CDCA3 HMGN2P38 DDRGK1 IDH3A RIOX1 DTL ZGRF1 ZNF557 SUPT16H SLC38A7 MYL10 PELI1 SNX31 PFDN1 RPL7P52 RDH8 PHGDH RPL23P4 GS1-114I9.3 SDHCP4 MLXIP OR7A19P PDS5B
HMGN2P27 SMCO4 PAN3 OR3A3 RRM2 KCTD10 YARS2 RPS26P54 EIF1AD ETAA1 PSMG2 SLC13A1 BSDC1 BRPF3 GOLIM4 CNOT4 SMDT1 HMGB3P27 GP5 TP53BP2 CHCHD5 RP11-762H8.2 ARB2BP TAOK1 TRBJ2-4
DNAJC25-GNG10 NECTIN4 WDR47 CENPM SCARB1 RP11-83J16.3 RP11-726G1.1 CRELD2 CRB3 SDHAP2 GUSBP2 SMIM14 RNF216 ATP1B4 RP11-545E8.1 RPL7AP14 RP11-611O2.3 CTF1 UGT8 CHRNA3 RPS26P28 RP11-479F13.1 RPL7AP38 IGFL2 FOXO1
HIGD1AP16 RP3-340H11.2 IQGAP3 MASTL RPL5P28 KCNIP2 RFXANK DIP2B RPL23AP96 RP5-1057J7.1 MBNL3 RP11-745A24.2 VBP1 SGK3 RPS10P16 SPRED2 RPL37AP1 SMIM20 AAMDC PCM1 FUT3 RP11-119F7.3 PKN2 NCBP2AS2 DNAJB7
RP11-274B21.3 KLHDC9 TLK1 KCNC2 NDC80 GSTCD FAM186A SDHAP1 LSM12 FUBP3 CEP72 RP11-462L8.2 IL16 RP11-79P5.3 ITGB1BP1 TMSB4XP8 LRRC8E AC005480.1 SREK1 ELOCP33 RP11-75L1.2 PSMD12 NR3C1 RP11-320L11.2 GOLGA2P5
HADH OVOS2P PTMAP3 XPO5 ATP5MGL BCO2 CDK5RAP1 SAR1B SMPDL3B LRRC37A9P RP11-157L3.11 TRIM37 F9 NSD3 LNPEP RP11-334L9.1 SDHB SLC25A24 RARS1P1 RP11-242C24.2 MAMLD1 HMGN2P25 F3 RP11-728C8.1 RPL5P32
